GO term: Dom34-Hbs1 complex
Species: Xenopus laevis
Database: Gene Ontology annotations
Description: A protein complex consisting of one subunit known as Dom34 or Pelota that has similarity to translation termination factor eRF1, and another subunit, Hbs1, that is a GTPase with similarity to translation termination factor eRF3. The Dom34-Hbs1 complex has a role in cotranslational mRNA quality control by promoting ribosomal subunit dissociation and peptidyl-tRNA release when translation is stalled, facilitating no-go decay and nonstop decay.
Identifier: GO:1990533
Synonyms: Dom34:Hbs1 complex
Parent terms: is a protein-containing complex
Aspect: cellular component
Evidence codes: ISS sequence or structural similarity

Genes annotated directly (1):
- pelo.L (pelota homolog L homeolog): part of, ISS
